Organism: Rattus norvegicus
Source: miEAA, GO Annotations indirect mature

microRNAs (2):
rno-miR-190a-5p rno-miR-27b-3p

microRNA set: positive regulation of leukocyte mediated cytotoxicity (GO:0001912)
